Structure: accessory pharyngeal nerve
Species: Drosophila melanogaster
Database: Alliance of Genome Resources curated wild-type expression
Description: The ~5um thick accessory pharyngeal nerve of the adult brain (Miller, 1950) contains axons connecting with the lower, anterior half of the adult head capsule including sensory organs along the esophagus (Ito et al., 2014). It fuses with the pharyngeal nerve in at their exit point from the gnathal ganglion, probably from the mandibular neuromere (Ito et al., 2014), but penetrate at a lower level into the space between the anterior cibarial plate and the dilator muscles. From here, the nerve enters the labrum to connect with its muscles and sense organs.
Identifier: FBbt:00004024
Synonyms: AcPhyNv; APhN
Parent terms: is a subesophageal nerve; part of adult head; part of adult peripheral nervous system

Genes expressed here (2):
- ChAT (Choline acetyltransferase): (adult stage, in situ reporter) PMID:8586966
- Gr66a (Gustatory receptor 66a): (adult stage, in situ reporter) PMID:11516643
